Relations of Homo sapiens UQCRC1 in MSigDB transcription factor motif sets, through Pathway Commons

UQCRC1 has its expression controlled by ESR1; ESRRA; ITGAL; NRF1; RXRB; SF1.